Disease: Epidermolysis Bullosa, Lethal Acantholytic
Species: Homo sapiens
Database: Rat Genome Database disease ontology annotations
Identifier: DOID:9002630
Synonyms: EBLA; LAEB
Parent terms: is a epidermolysis bullosa
Evidence codes: EXP inferred from experiment; IAGP association of genotype and phenotype

Genes annotated directly (1):
- DSP (desmoplakin): EXP from CTD; IAGP from ClinVar; IAGP from OMIM; 21 more
